Disease: adrenocortical carcinoma
Species: Xenopus tropicalis
Database: Alliance of Genome Resources disease annotations
Description: An adrenal cortex cancer that forms in the outer layer of tissue of the adrenal gland and that has material basis in abnormally proliferating cells derives from epithelial cells.
Identifier: DOID:3948
Synonyms: adrenal cortex carcinoma; adrenal cortical carcinoma; adrenal cortical carcinomas; adrenocortical carcinomas; carcinoma of the adrenal cortex
Parent terms: is a adenocarcinoma; is a adrenal cortex cancer
Evidence codes: IEA electronic annotation

Associated genes (1):
- tp53 (tumor protein p53): implicated via orthology, IEA based on TP53 (Hsa)
